# microphthalmia

Organism: Mus musculus
Source: Rat Genome Database disease ontology annotations
Evidence codes: IAGP association of genotype and phenotype; IMP mutant phenotype; ISO sequence orthology

An eye disease where one or both eyeballs are abnormally small.

Genes annotated directly (63):
- Acta1 (actin alpha 1, skeletal muscle): ISO from ClinVar PMID:25741868
- Arhgap35 (Rho GTPase activating protein 35): ISO from ClinVar PMID:25741868
- C2cd3 (C2 calcium-dependent domain containing 3): ISO from ClinVar PMID:25741868
- Cbs (cystathionine beta-synthase): ISO from ClinVar PMID:10338090
- Cc2d2a (coiled-coil and C2 domain containing 2A): ISO from ClinVar PMID:16199547
- Chd7 (chromodomain helicase DNA binding protein 7): ISO from ClinVar PMID:25741868
- Cryba1 (crystallin, beta A1): ISO PMID:15721615
- Ctdp1 (CTD phosphatase subunit 1): ISO from ClinVar PMID:14517542
- Ctnnb1 (catenin beta 1): ISO from ClinVar PMID:25741868
- Cyp1b1 (cytochrome P450, family 1, subfamily b, polypeptide 1): ISO from ClinVar PMID:10655546
- Dyrk1a (dual-specificity tyrosine phosphorylation regulated kinase 1a): ISO from ClinVar PMID:25167861
- Efnb1 (ephrin B1): ISO from ClinVar PMID:25741868
- Ep300 (E1A binding protein p300): ISO from ClinVar PMID:25741868
- Ercc6 (excision repair cross-complementing rodent repair deficiency, complementation group 6): ISO from CTD PMID:10739753
- Fancd2 (Fanconi anemia, complementation group D2): IMP PMID:12893777
- Fgd1 (FYVE, RhoGEF and PH domain containing 1): ISO from ClinVar PMID:11093277
- Fgf8 (fibroblast growth factor 8): ISO from CTD PMID:32472575
- Flna (filamin, alpha): ISO from ClinVar PMID:25741868
- Gclc (glutamate-cysteine ligase, catalytic subunit): ISO from CTD PMID:35123994
- Gja1 (gap junction protein, alpha 1): ISO from ClinVar PMID:25741868
- Gja8 (gap junction protein, alpha 8): ISO PMID:18470322; ISO from ClinVar PMID:23832966
- Gli3 (GLI-Kruppel family member GLI3): ISO from ClinVar PMID:25741868
- Hccs (holocytochrome c synthetase): IAGP from MouseDO; ISO PMID:17033964
- Hmx1 (H6 homeobox 1): ISO from CTD PMID:19379485
- Il1rapl1 (interleukin 1 receptor accessory protein-like 1): ISO from ClinVar PMID:25741868
- Kif11 (kinesin family member 11): ISO from ClinVar PMID:25741868
- Kif1a (kinesin family member 1A): ISO from ClinVar PMID:25741868
- Kmt2a (lysine (K)-specific methyltransferase 2A): ISO from ClinVar PMID:25741868
- Kras (Kras proto-oncogene, GTPase): ISO from ClinVar PMID:25741868
- Lrp5 (low density lipoprotein receptor-related protein 5): ISO PMID:28111184
- Magel2 (MAGE family member L2): ISO from ClinVar PMID:25473036
- Mau2 (MAU2 sister chromatid cohesion factor): ISO from ClinVar PMID:25741868
- Mfrp (membrane frizzled-related protein): ISO PMID:23742260
- Mip (major intrinsic protein of lens fiber): ISO from ClinVar PMID:25741868
- Naa10 (N(alpha)-acetyltransferase 10, NatA catalytic subunit): ISO from ClinVar PMID:25741868
- Nhs (NHS actin remodeling regulator): ISO from ClinVar PMID:14564667
- Notch1 (notch 1): ISO from ClinVar PMID:25741868
- Ocrl (OCRL, inositol polyphosphate-5-phosphatase): ISO from ClinVar PMID:21031565
- Ogt (O-linked N-acetylglucosamine (GlcNAc) transferase (UDP-N-acetylglucosamine:polypeptide-N-acetylglucosaminyl transferase)): ISO from ClinVar PMID:25741868
- Otx2 (orthodenticle homeobox 2): ISO from ClinVar PMID:15846561
- Pax6 (paired box 6): ISO from ClinVar PMID:12868034; ISO from ClinVar PMID:16407227; ISO PMID:18507827
- Pclo (piccolo (presynaptic cytomatrix protein)): ISO from ClinVar PMID:25741868
- Pex6 (peroxisomal biogenesis factor 6): ISO from ClinVar PMID:15542397
- Pitx3 (paired-like homeodomain transcription factor 3): IAGP PMID:25347445; ISO from CTD PMID:16565358
- Ppp2r1a (protein phosphatase 2, regulatory subunit A, alpha): ISO from ClinVar PMID:25741868
- Prr12 (proline rich 12): ISO from ClinVar PMID:25741868
- Prss56 (serine protease 56): ISO from CTD PMID:21532570
- Ptch1 (patched 1): ISO from ClinVar PMID:25637381
- Pten (phosphatase and tensin homolog): ISO from ClinVar PMID:25741868
- Rab3gap2 (RAB3 GTPase activating protein subunit 2): ISO from ClinVar PMID:25741868
- Rarb (retinoic acid receptor, beta): ISO from ClinVar PMID:25741868
- Rbp4 (retinol binding protein 4, plasma): ISO from ClinVar PMID:25741868
- Shh (sonic hedgehog signaling molecule): ISO from CTD PMID:31690747
- Smoc1 (SPARC related modular calcium binding 1): ISO from ClinVar PMID:21194678
- Sox6 (SRY (sex determining region Y)-box 6): ISO from ClinVar PMID:25741868
- Stau2 (staufen double-stranded RNA binding protein 2): ISO PMID:22940085
- Stra6 (stimulated by retinoic acid gene 6): ISO from CTD PMID:18316031; ISO from ClinVar PMID:25741868
- Tfap2a (transcription factor AP-2, alpha): ISO from ClinVar PMID:25741868
- Tmem208 (transmembrane protein 208): ISO from ClinVar PMID:25741868
- Trp63 (transformation related protein 63): ISO from ClinVar PMID:10535733
- Ube3b (ubiquitin protein ligase E3B): ISO from ClinVar PMID:23687348
- Vax1 (ventral anterior homeobox 1): ISO from ClinVar PMID:25741868
- Vsx2 (visual system homeobox 2): ISO from ClinVar PMID:10932181

Genes annotated directly: IAGP from MouseDO (4):
- Ralbp1 (ralA binding protein 1)
- Arhgap6 (Rho GTPase activating protein 6)
- Trpm3 (transient receptor potential cation channel, subfamily M, member 3)
- Mid1 (midline 1)

Genes annotated directly: ISO from ClinVar (8):
- Bcor (BCL6 interacting corepressor)
- Gdf3 (growth differentiation factor 3)
- Hhat (hedgehog acyltransferase)
- Kmt2d (lysine (K)-specific methyltransferase 2D)
- Rab3gap1 (RAB3 GTPase activating protein subunit 1)
- Scn4a (sodium channel, voltage-gated, type IV, alpha)
- Shoc2 (Shoc2, leucine rich repeat scaffold protein)
- Tbce (tubulin-specific chaperone E)

Further genes annotated to more specific terms (41):
Abcb6 Adamts18 Aldh1a3 Alx1 Arhgef12 Bmp4 C1qtnf5 Col11a2 Cox7b Disp1 Elp4 Fat1 Fus Fzd5 Gdf6 Gli2 Grcc10 Hdac6 Hmgb3 Mab21l2 Med13l Mitf Myrf Ndufb11 Nhej1
Nr6a1 Porcn Puf60 Rax Sema3e Six6 Smad4 Smarca4 Smchd1 Smg9 Sox2 Tenm3 Tlk2 Tmem98 Vrk1 Wnt7b

Identifier: DOID:10629
Synonyms: anophthalmia/microphthalmia; microphthalmos
Parent terms: is a eye disease; is a Eye Abnormalities
Child terms with annotated genes: nanophthalmos (5); optic disc anomalies with retinal and/or macular dystrophy (1); syndromic microphthalmia (29); isolated microphthalmia (19); frontonasal dysplasia 3 (1); cataract 40 (1); chondrodysplasia with platyspondyly, distinctive brachydactyly, hydrocephaly, and microphthalmia (1); COLOBOMA, OSTEOPETROSIS, MICROPHTHALMIA, MACROCEPHALY, ALBINISM, AND DEAFNESS (1); Microcornea, Myopic Chorioretinal Atrophy, and Telecanthus (1); Microphthalmia, Cataracts, and Iris Abnormalities (2); Hittner Hirsch Kreh Syndrome (3); Oculodentodigital Dysplasia, Autosomal Recessive (2); Microphthalmia and Mental Deficiency (2); HEART AND BRAIN MALFORMATION SYNDROME (1); Arhinia, Choanal Atresia, and Microphthalmia (1); Holoprosencephaly 10 (2)
